Phenotype: utilization of carbon source: increased (xylose)
Species: Saccharomyces cerevisiae S288C
Database: Saccharomyces Genome Database phenotype annotations
Parent terms: is a utilization of carbon source: increased

Genes whose perturbation gives this phenotype (3):
- GRE3 (trifunctional aldehyde reductase/xylose reductase/glucose 1-dehydrogenase (NADP(+))): reduction of function, classical genetics, missense mutation in GRE3 contributes to improved xylose conversion by reducing intracellular produc PMID:25222864
- PEX34 (Pex34p): null, classical genetics, YPX PMID:32227552
- SPT15 (TATA-binding protein): unspecified, classical genetics PMID:19067246
